# DAUNORUBICIN LIPOSOMAL

Organism: Homo sapiens
Source: Harmonizome dataset DGIdb Drug Targets 2026
Set type: drug
Association: protein-drug associations by data aggregation and curation
Measurement: association by data aggregation

Genes (84):
MAN1B1, NRP2, SZRD1, GSTA2, SETD4, SLCO6A1, CBR1, SLC22A17, SLC13A3, ETFB, AKR7A2, AKR1C4, GPX3, SLCO4C1, RAD50, GSTM3, IKZF1, HFE, CYP2J2, SLC22A7, ABCC10, CDA, PNPLA3, ATF5, SERPINA6,
COL1A2, IGHMBP2, BMP7, DOK5, CPT1A, DCK, ABCA1, SOD2, ABCC5, WT1, ABCC9, ABCB11, GATA3, TPMT, SLC15A1, ATP7B, AKR1C3, NPM1, GPR35, DNMT3A, IDH2, NOS3, UGT1A1, MTHFR, TOP2B,
HDAC11, FLT3, HDAC7, XDH, HDAC10, HDAC5, HDAC4, KMT2A, HDAC9, TYMS, ABCC2, HDAC8, HDAC2, HDAC3, TOP2A, CBFB, HDAC1, HDAC6, RUNX1, SLCO1B1, GSTP1, TOP1, BLM, THRB, HTT,
RECQL, APEX1, IDH1, USP1, POLK, KDM4E, MAPT, EHMT2, AR

Link: https://dgidb.org/results?searchType=drug&searchTerms=DAUNORUBICIN LIPOSOMAL
